TRIML2
Homo sapiens, miEAA, miRTarBase mature

microRNAs (5):
- hsa-miR-1909-5p
- hsa-miR-203a-3p
- hsa-miR-636
- hsa-miR-302c-3p
- hsa-miR-520f-3p
